Organism: Mus musculus
Source: MSigDB 2026.2.Mm, GO biological process

Members (65):
- Actr3 (ARP3 actin-related protein 3)
- Nckap1l (NCK associated protein 1 like)
- Cavin3 (caveolae associated 3)
- Rock1 (Rho-associated coiled-coil containing protein kinase 1)
- Ezr (ezrin)
- Akap11 (A kinase anchor protein 11)
- Pafah1b1 (platelet-activating factor acetylhydrolase, isoform 1b, subunit 1)
- Trpv4 (transient receptor potential cation channel, subfamily V, member 4)
- Rac3 (Rac family small GTPase 3)
- Strip1 (striatin interacting protein 1)
- Asb7 (ankyrin repeat and SOCS box-containing 7)
- Ppfibp1 (PTPRF interacting protein, binding protein 1 (liprin beta 1))
- Actn1 (actinin, alpha 1)
- Pls1 (plastin 1 (I-isoform))
- Epb41l3 (erythrocyte membrane protein band 4.1 like 3)
- Epb41l1 (erythrocyte membrane protein band 4.1 like 1)
- Synpo (synaptopodin)
- Ppfia1 (protein tyrosine phosphatase, receptor type, f polypeptide (PTPRF), interacting protein (liprin), alpha 1)
- Nlgn1 (neuroligin 1)
- Llgl1 (LLGL1 scribble cell polarity complex component)
- Rhoq (ras homolog family member Q)
- Fmnl1 (formin-like 1)
- Vil1 (villin 1)
- Iqgap2 (IQ motif containing GTPase activating protein 2)
- Plek (pleckstrin)
- Rab13 (RAB13, member RAS oncogene family)
- Anln (anillin, actin binding protein)
- Nckap1 (NCK-associated protein 1)
- Kif21a (kinesin family member 21A)
- Arpc1b (actin related protein 2/3 complex, subunit 1B)
- Epb41l2 (erythrocyte membrane protein band 4.1 like 2)
- Iqgap1 (IQ motif containing GTPase activating protein 1)
- Pdcd6ip (programmed cell death 6 interacting protein)
- Septin7 (septin 7)
- Gulp1 (GULP, engulfment adaptor PTB domain containing 1)
- Wdr1 (WD repeat domain 1)
- Rhobtb2 (Rho-related BTB domain containing 2)
- Rac2 (Rac family small GTPase 2)
- Plec (plectin)
- Ppp2r3c (protein phosphatase 2, regulatory subunit B'', gamma)
- Rhobtb1 (Rho-related BTB domain containing 1)
- Cdk5 (cyclin dependent kinase 5)
- Kank1 (KN motif and ankyrin repeat domains 1)
- Arpc1a (actin related protein 2/3 complex, subunit 1A)
- Tln1 (talin 1)
- Rhog (ras homolog family member G)
- Epb41 (erythrocyte membrane protein band 4.1)
- Rtkn (rhotekin)
- Arpc2 (actin related protein 2/3 complex, subunit 2)
- Ect2 (epithelial cell transforming 2)
- Ehd2 (EH-domain containing 2)
- Rock2 (Rho-associated coiled-coil containing protein kinase 2)
- Calr (calreticulin)
- Arf6 (ARF GTPase 6)
- Coro1c (coronin, actin binding protein 1C)
- Iqgap3 (IQ motif containing GTPase activating protein 3)
- Misp (mitotic spindle positioning)
- Rac1 (Rac family small GTPase 1)
- Actr3b (ARP3 actin-related protein 3B)
- Dlg1 (discs large MAGUK scaffold protein 1)
- Fmnl2 (formin-like 2)
- Kcnc3 (potassium voltage gated channel, Shaw-related subfamily, member 3)
- Ptk2b (PTK2 protein tyrosine kinase 2 beta)
- Racgap1 (Rac GTPase-activating protein 1)
- Llgl2 (LLGL2 scribble cell polarity complex component)

Set: GOBP_CORTICAL_CYTOSKELETON_ORGANIZATION
cortical cytoskeleton organization
Exact source: GO:0030865
